# response to mercury ion

Organism: Homo sapiens
Source: Gene Ontology annotations
Aspect: biological process
Evidence codes: IDA direct assay; IEA electronic annotation

Any process that results in a change in state or activity of a cell or an organism (in terms of movement, secretion, enzyme production, gene expression, etc.) as a result of a mercury ion stimulus.

Genes annotated directly (1):
- SLC34A1 (solute carrier family 34 member 1): involved in, IDA PMID:8898024

Genes annotated directly: involved in, IEA (5):
JUND TAT ALAD BSG PGAM2

Further genes annotated to more specific terms (4):
AQP1 SLC39A8 PARK7 AQP2

Identifier: GO:0046689
Synonyms: response to mercury
Parent terms: is a response to metal ion
Child terms with annotated genes: detoxification of mercury ion (2); cellular response to mercury ion (2)
